Set: Best1 retinopathy
Species: Homo sapiens
Database: Enrichr library Rare Diseases GeneRIF ARCHS4 Predictions
Set type: genes associated with a disease
Resource: https://www.ncbi.nlm.nih.gov/gene/about-generif

Genes (200):
ABCA4, ABCD1, ABHD12, AC004980.7, ACP2, ACP4, ACP5, ADAP2, AJM1, AMPD3, APOE, ARHGAP31, ARHGDIA, ARHGEF10L, B3GALT4, BCO1, C1QA, C1QB, C1QC, C1QTNF5, C3AR1, CAPG, CCL2, CCR5, CD14,
CD163, CD163L1, CD63, CD68, CD81, CD9, CEBPB, CIMAP1A, CIMAP1B, CLEC5A, CMKLR1, CREG1, CSF1R, CSNK1D, CST3, CTSA, CTSB, CTSD, CTSL, CTSZ, CXCL16, CXCL3, CYFIP1, CYP1B1, DENND2B,
DMPK, DRAM1, E4F1, EMILIN2, EMP1, ENG, EPAS1, FAM20C, FCGRT, FLVCR2, FOLR2, FPR3, FTH1, FTL, FUCA1, FZR1, GAA, GGCX, GM2A, GNAT1, GNS, GPR137B, GPR84, GRN, GSN,
HEXB, HEXIM1, HMOX1, HNMT, HSD3B7, ICAM1, IER3, IFFO1, IFI30, IFITM10, IFNGR2, ITGB5, ITPRIPL2, KAZALD1, KIFC3, KLF9, LACC1, LAMP1, LGMN, LHFPL2, LILRB4, LILRB5, LMNA, LRP1, MAN2B1,
MARCO, MCRIP2, METRNL, MFRP, MGAT1, MMP14, MMP19, MOB3C, MSC, MT1M, MYO7A, NIBAN2, NINJ1, NPC2, NPL, NR1H3, NRL, NRP1, NTN3, NUCB1, OLFML2B, OR6L2P, P2RY6, PCARE, PFKFB3,
PI16, PI4K2A, PKD2L1, PLA2G7, PLAUR, PLD3, PLEKHM2, PLEKHO2, PLTP, PLXND1, PMP22, PPARD, PSAP, PXDC1, RAB11FIP3, RAB3IL1, RAB7B, RASSF4, RBP3, RCE1, RCVRN, RGL1, RGR, RHO, RHOC,
RLBP1, RNASE1, RNF224, RNH1, ROM1, RP11-295K3.1, RP11-69H7.2, RRAS, RTEL1-TNFRSF6B, SEMA6B, SERPINF1, SIGLEC1, SIRPA, SLAMF8, SLC12A4, SLC15A3, SLC16A3, SLC1A7, SLC22A8, SLC27A1, SLC37A2, SLC39A13, SLC43A2, SLC49A3, SLCO2B1,
SPHK1, SPSB1, SQOR, SRC, STAB1, TBC1D8, TEX2, TIGD5, TIMP2, TMBIM1, TMEM51, TNIP1, TNS3, TOM1, TPCN1, TPP1, TREM2, TRIP10, TSPAN4, TYMP, VSIG4, WFIKKN1, ZNF446, ZNF79, ZSWIM4
